Organism: Homo sapiens
Source: Harmonizome dataset HPO Gene-Disease Associations
Set type: phenotype
Association: gene-phenotype associations by mapping disease genes to disease phenotypes
Measurement: association by data aggregation

Genes (45):
DHCR24, IL1RAPL1, COX7B, PIK3CA, FGFR2, RBBP8, HRAS, AHDC1, FGFR3, ESCO2, HCCS, KCTD1, COMT, FIG4, COL3A1, EFTUD2, HBA1, ATRIP, PTCH1, FGD1, FGF10, UFD1, CEP152, NOTCH2, GLI3,
B4GALT7, SEMA3E, ATR, TBX1, BRAF, SLC26A2, PCNT, HIRA, ARVCF, GP1BB, CDC6, FGF3, HBA2, BMP4, CHD7, CPAP, PHF6, VPS13B, HDAC8, ZEB2

Gene list: abnormality of earlobe
An abnormality of the lobule of pinna. (Human Phenotype Ontology, HP_0000363)
Link: http://compbio.charite.de/hpoweb/showterm?id=HP:0000363
